Transcription factor: GFI1 (growth factor independent 1 transcriptional repressor)
Species: Homo sapiens
Database: TFLink, small-scale evidence

Targets (7):
- CDKN1A (cyclin dependent kinase inhibitor 1A): chromatin immunoprecipitation assay, inferred by curator [GTRD, TRRUST]; PMID 27924024, 29087512, 16287849
- BAX (BCL2 associated X, apoptosis regulator): chromatin immunoprecipitation assay, inferred by curator [HTRI, TRRUST]; PMID 17213822, 29087512, 22900683
- GFI1B (growth factor independent 1B transcriptional repressor): chromatin immunoprecipitation assay, inferred by curator [FANTOM4_via_DoRothEA, GTRD, HTRI]; PMID 19522008, 20211142, 27924024, 15718298, 22900683
- NF1 (neurofibromin 1): chromatin immunoprecipitation assay, inferred by curator [GTRD, TRRUST]; PMID 14504408, 29087512, 27924024
- CYP27B1 (cytochrome P450 family 27 subfamily B member 1): inferred by curator [TRRUST]; PMID 15947108, 29087512, 17207994
- ELANE (elastase, neutrophil expressed): chromatin immunoprecipitation assay, inferred by curator [GTRD, TRRUST]; PMID 18328744, 29087512, 27924024
- GUCY1B1 (guanylate cyclase 1 soluble subunit beta 1): chromatin immunoprecipitation assay, inferred by curator [GTRD, TRRUST]; PMID 14504408, 29087512, 27924024
